# PMC3789755-pone.0075682.s011.docx-0-HOXB9 HOXB9

Organism: Homo sapiens
Source: Enrichr library Rummagene transcription factors
Set type: gene sets mined from supplementary tables of open-access papers
Resource: https://rummagene.com/

Genes (24):
- ACTA1 (actin alpha 1, skeletal muscle)
- AFP (alpha fetoprotein)
- ASCL1 (achaete-scute family bHLH transcription factor 1)
- B2M (beta-2-microglobulin)
- CCK (cholecystokinin)
- CHRM2 (cholinergic receptor muscarinic 2)
- EMX1 (empty spiracles homeobox 1)
- EMX2 (empty spiracles homeobox 2)
- FOXG1 (forkhead box G1)
- FOXP2 (forkhead box P2)
- GAD1 (glutamate decarboxylase 1)
- IFITM1 (interferon induced transmembrane protein 1)
- IFITM3 (interferon induced transmembrane protein 3)
- LHX2 (LIM homeobox 2)
- MAP2 (microtubule associated protein 2)
- MYT1L (myelin transcription factor 1 like)
- OTX2 (orthodenticle homeobox 2)
- POU5F1 (POU class 5 homeobox 1)
- POU5F1B (POU class 5 homeobox 1B)
- SLC17A6 (solute carrier family 17 member 6)
- SOX2 (SRY-box transcription factor 2)
- SST (somatostatin)
- TBR1 (T-box brain transcription factor 1)
- TTR (transthyretin)

Study: PMC3789755
